# regulation of TOR signaling

Organism: Canis lupus familiaris
Source: Gene Ontology annotations
Aspect: biological process
Evidence codes: IBA biological aspect of ancestor; IEA electronic annotation

Any process that modulates the frequency, rate or extent of TOR signaling.

Genes annotated directly (3):
- ROS1 (ROS proto-oncogene 1, receptor tyrosine kinase): involved in, IBA; IEA
- SACK1D (scaffolding CK1 anchoring protein D): involved in, IBA; IEA
- TMEM127 (transmembrane protein 127): involved in, IBA; IEA

Genes annotated directly: involved in, IEA (11):
- A0A8I3RXC8
- DDIT4 (DNA damage inducible transcript 4)
- GBA1 (glucosylceramidase beta 1)
- GNA12 (G protein subunit alpha 12)
- GPAT3 (glycerol-3-phosphate acyltransferase 3)
- ITFG2 (integrin alpha FG-GAP repeat containing 2)
- LAMTOR3 (late endosomal/lysosomal adaptor, MAPK and MTOR activator 3)
- PKHD1 (PKHD1 ciliary IPT domain containing fibrocystin/polyductin)
- RRAGC (Ras related GTP binding C)
- TBCK (TBC1 domain containing kinase)
- TTI1 (TELO2 interacting protein 1)

Further genes annotated to more specific terms (95):
- A0A8I3N540
- A0A8I3PBX9
- AKT1S1 (AKT1 substrate 1)
- ARF5 (ADP ribosylation factor 5)
- ATM (ATM serine/threonine kinase)
- ATP6AP1 (ATPase H+ transporting accessory protein 1)
- ATP6V0C (ATPase H+ transporting V0 subunit c)
- ATP6V0D1 (ATPase H+ transporting V0 subunit d1)
- ATP6V1A (ATPase H+ transporting V1 subunit A)
- ATP6V1D (ATPase H+ transporting V1 subunit D)
- C9orf72 (C9orf72-SMCR8 complex subunit)
- CASTOR1 (cytosolic arginine sensor for mTORC1 subunit 1)
- CASTOR2 (cytosolic arginine sensor for mTORC1 subunit 2)
- CLEC16A (C-type lectin domain containing 16A)
- CTNS (cystinosin, lysosomal cystine transporter)
- DEPDC5 (DEP domain containing 5, GATOR1 subcomplex subunit)
- DEPTOR (DEP domain containing MTOR interacting protein)
- DGKQ (diacylglycerol kinase theta)
- ENDOG (endonuclease G)
- EP300 (E1A binding protein p300)
- F10 (coagulation factor X)
- FLCN (folliculin)
- FNIP1 (folliculin interacting protein 1)
- FNIP2 (folliculin interacting protein 2)
- GABARAP (GABA type A receptor-associated protein)
- GPR137 (G protein-coupled receptor 137)
- GPR137B (G protein-coupled receptor 137B)
- GPR137C (G protein-coupled receptor 137C)
- GSK3A (glycogen synthase kinase 3 alpha)
- GSK3B (glycogen synthase kinase 3 beta)
- HDAC3 (histone deacetylase 3)
- KICS2 (KICSTOR subunit 2)
- KLHL22 (kelch like family member 22)
- KPTN (kaptin, actin binding protein)
- LAMTOR1 (late endosomal/lysosomal adaptor, MAPK and MTOR activator 1)
- LAMTOR2 (late endosomal/lysosomal adaptor, MAPK and MTOR activator 2)
- LAMTOR4 (late endosomal/lysosomal adaptor, MAPK and MTOR activator 4)
- LAMTOR5 (late endosomal/lysosomal adaptor, MAPK and MTOR activator 5)
- LEP (leptin)
- LOC102156380 (ragulator complex protein LAMTOR5-like)
- LOC119877539 (ubiquitin-conjugating enzyme E2 N)
- MAPKAPK5 (MAPK activated protein kinase 5)
- MAT2A (methionine adenosyltransferase 2A)
- MINAR1 (membrane integral NOTCH2 associated receptor 1)
- MIOS (meiosis regulator for oocyte development)
- MLST8 (MTOR associated protein, LST8 homolog)
- NLK (nemo like kinase)
- NPC1 (NPC intracellular cholesterol transporter 1)
- NPRL2 (NPR2 like, GATOR1 complex subunit)
- NPRL3 (NPR3 like, GATOR1 complex subunit)
- OGT (O-linked N-acetylglucosamine (GlcNAc) transferase)
- OTUB1 (OTU deubiquitinase, ubiquitin aldehyde binding 1)
- OTUD5 (OTU deubiquitinase 5)
- OTUD7B (OTU deubiquitinase 7B)
- PELI1 (pellino E3 ubiquitin protein ligase 1)
- PIP4P1 (phosphatidylinositol-4,5-bisphosphate 4-phosphatase 1)
- PREX1 (phosphatidylinositol-3,4,5-trisphosphate dependent Rac exchange factor 1)
- PRKAA1 (protein kinase AMP-activated catalytic subunit alpha 1)
- PRKAA2 (protein kinase AMP-activated catalytic subunit alpha 2)
- PRKACA (protein kinase cAMP-activated catalytic subunit alpha)
- PRMT1 (protein arginine methyltransferase 1)
- PSENEN (presenilin enhancer, gamma-secretase subunit)
- RPS6KB1 (ribosomal protein S6 kinase B1)
- RPTOR (regulatory associated protein of MTOR complex 1)
- RRAGA (Ras related GTP binding A)
- RRAGB (Ras related GTP binding B)
- RRAGD (Ras related GTP binding D)
- SAMTOR (S-adenosylmethionine sensor upstream of mTORC1)
- SAR1A (secretion associated Ras related GTPase 1A)
- SAR1B (secretion associated Ras related GTPase 1B)
- SEC13 (SEC13 homolog, nuclear pore and COPII coat complex component)
- SESN1 (sestrin 1)
- SESN2 (sestrin 2)
- SESN3 (sestrin 3)
- SH3BP4 (SH3 domain binding protein 4)
- SLC38A9 (solute carrier family 38 member 9)
- SMCR8 (SMCR8-C9orf72 complex subunit)
- STK11 (serine/threonine kinase 11)
- SYK (spleen associated tyrosine kinase)
- SZT2 (SZT2 subunit of KICSTOR complex)
- TBC1D7 (TBC1 domain family member 7)
- TBK1 (TANK binding kinase 1)
- TNFAIP8L1 (TNF alpha induced protein 8 like 1)
- TSC1 (TSC complex subunit 1)
- TSC2 (TSC complex subunit 2)
- UBE2D1 (ubiquitin conjugating enzyme E2 D1)
- UBE3A (ubiquitin protein ligase E3A)
- UBR1 (ubiquitin protein ligase E3 component n-recognin 1)
- USP32 (ubiquitin specific peptidase 32)
- USP4 (ubiquitin specific peptidase 4)
- VHL (von Hippel-Lindau tumor suppressor)
- WAC (WW domain containing adaptor with coiled-coil)
- WDR24 (WD repeat domain 24)
- WDR59 (WD repeat domain 59)
- YWHAG (tyrosine 3-monooxygenase/tryptophan 5-monooxygenase activation protein gamma)

Identifier: GO:0032006
Synonyms: regulation of target of rapamycin signaling pathway; regulation of target of rapamycin signalling pathway; regulation of TOR signaling pathway; regulation of TOR signalling pathway
Parent terms: is a regulation of intracellular signal transduction
Regulates: regulates TOR signaling
Child terms with annotated genes: negative regulation of TOR signaling (48); positive regulation of TOR signaling (55); regulation of TORC1 signaling (77); regulation of TORC2 signaling (5)
